N-acylphosphatidylethanolamine-specific phospholipase D activity
Homo sapiens, Gene Ontology annotations

Catalysis of the reaction: an N-acyl-1,2-diacyl-sn-glycero-3-phosphoethanolamine (NAPE) + H2O = an N-acylethanolamine (NAE) + a 1,2-diacyl-sn-glycero-3-phosphate + H+.

Identifier: GO:0070290
Synonyms: N-acyl-phosphatidylethanolamine-specific phospholipase D activity; NAPE-specific phospholipase D activity
Parent terms: is a D-type glycerophospholipase activity
Aspect: molecular function
Evidence codes: EXP inferred from experiment; IBA biological aspect of ancestor; IDA direct assay; IEA electronic annotation; TAS traceable author statement

Genes annotated directly (1):
- NAPEPLD (N-acyl phosphatidylethanolamine phospholipase D): enables, EXP PMID:14634025; EXP PMID:16527816; IDA PMID:25684574; IDA PMID:27571266; 3 more
